# larval intersegmental nerve root

Organism: Drosophila melanogaster
Source: Alliance of Genome Resources curated wild-type expression

The continuation of the neurite bundle and associated glia of the larval intersegmental nerve, inside the ventral nerve cord.

Genes expressed here (2):
- dlg1 (discs large 1): (embryonic stage 17, immunohistochemistry) PMID:18501681; (embryonic stage 15, immunohistochemistry) PMID:18501681; 1 more
- sas (stranded at second): (embryonic stage 16, immunohistochemistry) PMID:23764287

Further genes annotated to more specific terms (25):
- axo (axotactin)
- bero (belly roll)
- Dr (Drop)
- eEF1alpha1 (eukaryotic translation elongation factor 1 alpha 1)
- fabp (fatty acid binding protein)
- ftz (fushi tarazu)
- fz3 (frizzled 3)
- Gabat (gamma-aminobutyric acid transaminase)
- H15 (H15)
- loco (locomotion defects)
- mirr (mirror)
- moody (moody)
- Nagk (N-acetylglucosamine kinase)
- naz (nazgul)
- Nep4 (Neprilysin 4)
- NimC4 (Nimrod C4)
- nrv2 (nervana 2)
- Ntan1 (N-terminal amidohydrolase 1)
- pain (painless)
- pnt (pointed)
- rau (rau)
- repo (reversed polarity)
- svp (seven up)
- zfh2 (Zn finger homeodomain 2)
- zyd (zydeco)

Identifier: FBbt:00007604
Parent terms: is a nerve root; is a neuron projection bundle of larval ventral nerve cord; part of larval ventral nerve cord
Child terms with annotated genes: intersegmental nerve root glial cell (25)
